GO term: bone resorption
Species: Bos taurus
Database: Gene Ontology annotations
Description: The process in which specialized cells known as osteoclasts degrade the organic and inorganic portions of bone, and endocytose and transport the degradation products.
Identifier: GO:0045453
Parent terms: is a tissue homeostasis; part of bone remodeling
Aspect: biological process
Evidence codes: IBA biological aspect of ancestor; IEA electronic annotation; ISS sequence or structural similarity

Genes annotated directly (3):
- IL7 (interleukin 7): involved in, ISS
- ACP5 (acid phosphatase 5, tartrate resistant): involved in, IBA
- TPP1 (tripeptidyl peptidase 1): involved in, IEA; ISS

Genes annotated directly: involved in, IEA (5):
PTK2B, GPR55, TRAF6, A0AAA9SGM6, SRC
